Bone Metastasis
Rattus norvegicus, Rat Genome Database disease ontology annotations

This disease involves transfer of a neoplasm from its primary site to distant bone.

Identifier: DOID:9007482
Synonyms: bone metastases; MBD; metastatic bone disease
Parent terms: is a Neoplasm Metastasis; is a Bone Neoplasms
Evidence codes: ISO sequence orthology

Genes annotated directly (7):
- Mir34a (microRNA 34a): susceptibility, ISO PMID:27893432
- Pdgfd (platelet derived growth factor D): ISO PMID:22158043
- Mmp13 (matrix metallopeptidase 13): ISO PMID:18709334
- Cxcr4 (C-X-C motif chemokine receptor 4): disease progression, ISO PMID:19508713
- Brip1 (BRCA1 interacting DNA helicase 1): ISO PMID:22875853
- Enpp1 (ectonucleotide pyrophosphatase/phosphodiesterase 1): ISO PMID:23861746
- Alox12 (arachidonate 12-lipoxygenase, 12S type): ISO PMID:14669797
